DNA recombinase complex
Xenopus tropicalis, Gene Ontology annotations

A protein-DNA complex consisting of a higher-order oligomer of strand exchange proteins (recombinases) on single-stranded DNA.

Identifier: GO:0097519
Parent terms: is a protein-DNA complex
Aspect: cellular component
Evidence codes: IBA biological aspect of ancestor

Genes annotated directly (2):
- rag2 (recombination activating gene 2): part of, IBA
- rag1 (recombination activating gene 1): part of, IBA
